Organism: Homo sapiens
Source: Harmonizome dataset GO Biological Process Annotations 2023
Set type: biological process
Association: gene-biological process associations from curated gene annotations
Measurement: association by literature curation

Genes (9):
NUDT7, SUCLG2, NUDT8, SUCLA2, FITM2, ACAT1, SUCLG1, NUDT19, MLYCD

Set: ribonucleoside bisphosphate catabolic process
The chemical reactions and pathways resulting in the breakdown of a ribonucleoside bisphosphate, a compound consisting of a nucleobase linked to a ribose sugar esterified with one phosphate group attached to each of two different hydroxyl groups on the sugar. (Gene Ontology, GO_0034031)
Link: http://amigo.geneontology.org/amigo/term/GO_0034031
